Organism: Homo sapiens
Source: Harmonizome dataset HMDB Metabolites of Enzymes
Set type: metabolite
Association: protein-metabolite associations by manual literature curation
Measurement: association by literature curation

Genes (34):
- CPT2 (carnitine palmitoyltransferase 2)
- APOB (apolipoprotein B)
- LIPE (lipase E, hormone sensitive type)
- PNPLA4 (patatin like domain 4, phospholipase and triacylglycerol lipase)
- APOC3 (apolipoprotein C3)
- LIPA (lipase A, lysosomal acid type)
- MOGAT1 (monoacylglycerol O-acyltransferase 1)
- MOGAT2 (monoacylglycerol O-acyltransferase 2)
- LIPG (lipase G, endothelial type)
- LPL (lipoprotein lipase)
- CEL (carboxyl ester lipase)
- PNLIP (pancreatic lipase)
- DGAT1 (diacylglycerol O-acyltransferase 1)
- PNLIPRP2 (pancreatic lipase related protein 2 (gene/pseudogene))
- PLB1 (phospholipase B1)
- PNPLA3 (patatin like domain 3, 1-acylglycerol-3-phosphate O-acyltransferase)
- PNLIPRP1 (pancreatic lipase related protein 1)
- CPT1B (carnitine palmitoyltransferase 1B)
- MGLL (monoglyceride lipase)
- APOA5 (apolipoprotein A5)
- DGAT2 (diacylglycerol O-acyltransferase 2)
- APOA4 (apolipoprotein A4)
- LIPF (lipase F, gastric type)
- APOE (apolipoprotein E)
- MOGAT3 (monoacylglycerol O-acyltransferase 3)
- CD36 (CD36 molecule (CD36 blood group))
- CETP (cholesteryl ester transfer protein)
- CES1 (carboxylesterase 1)
- SLC27A1 (solute carrier family 27 member 1)
- P4HB (prolyl 4-hydroxylase subunit beta)
- CPT1A (carnitine palmitoyltransferase 1A)
- APOA1 (apolipoprotein A1)
- LIPC (lipase C, hepatic type)
- MTTP (microsomal triglyceride transfer protein)

Gene list: TG(16:0/20:3n6/22:1(13Z))
Link: http://www.hmdb.ca/metabolites/HMDB44344
